Gene set: PMC5413580 F1
Species: Homo sapiens
Database: Enrichr library PFOCR Pathways 2023
Study: PMC5413580
Set type: genes read from a pathway figure of a published paper
Resource: https://pfocr.wikipathways.org/

Genes (16):
APC APCS CD200 CD200R1 CD28 CD47 CD80 CD86 CEACAM1 CEACAM2 CLEC4G CTLA4 HMGB1 IL15 LAG3 SIRPA
